inorganic diphosphate phosphatase activity (GO:0004427)
Homo sapiens, miEAA, GO Annotations indirect mature

microRNAs (45):
hsa-miR-5093 hsa-miR-3160-3p hsa-miR-485-5p hsa-miR-4649-3p hsa-miR-4478 hsa-miR-558 hsa-miR-1827 hsa-miR-4763-3p hsa-miR-4537 hsa-miR-6499-3p hsa-miR-224-3p hsa-miR-30a-5p hsa-miR-940 hsa-miR-455-3p hsa-miR-4435 hsa-miR-6808-5p hsa-miR-3130-3p hsa-miR-4701-5p hsa-miR-361-5p hsa-miR-3187-3p hsa-miR-6884-5p hsa-miR-588 hsa-miR-518d-3p hsa-miR-335-5p hsa-miR-16-5p
hsa-miR-4487 hsa-miR-1825 hsa-miR-1-3p hsa-miR-1207-5p hsa-miR-7160-5p hsa-miR-200a-5p hsa-miR-3929 hsa-miR-522-3p hsa-miR-665 hsa-miR-1247-3p hsa-miR-6893-5p hsa-miR-5186 hsa-miR-193b-3p hsa-miR-101-5p hsa-miR-5584-5p hsa-miR-4252 hsa-miR-200b-5p hsa-miR-6516-5p hsa-miR-548s hsa-miR-3650
